Relations of Homo sapiens CMTM6 in MSigDB transcription factor motif sets, through Pathway Commons

CMTM6 has its expression controlled by ETS1; ETS2; ETV7; FOXF2; FOXO4; GABPA; GABPB2; GATA6; RORA; STAT5A; STAT5B.